# uterine corpus sarcoma

Organism: Rattus norvegicus
Source: Rat Genome Database disease ontology annotations
Evidence codes: ISO sequence orthology

An uterine corpus cancer that is located in the muscles of the uterus or located in other tissues that support the uterus.

Genes annotated directly (1):
- Tes (testin LIM domain protein): ameliorates, ISO PMID:15701871

Identifier: DOID:5165
Synonyms: sarcoma of corpus uteri; sarcoma of uterus; uterine sarcoma
Parent terms: is a sarcoma; is a uterine corpus cancer
